GO term: microtubule anchoring at mitotic spindle pole body
Species: Nakaseomyces glabratus CBS 138
Database: Gene Ontology annotations
Description: Any process in which a microtubule is maintained in a specific location in a cell by attachment to a mitotic spindle pole body. Microtubules attach to spindle pole bodies at the minus end.
Identifier: GO:1990810
Parent terms: is a microtubule anchoring at spindle pole body; is a microtubule cytoskeleton organization involved in mitosis; part of mitotic spindle assembly
Aspect: biological process
Evidence codes: IEA electronic annotation

Genes annotated directly (1):
- KAR3 (Kar3p): acts upstream of or within, IEA
